# PMC4867327 F9

Organism: Homo sapiens
Source: Enrichr library PFOCR Pathways 2023
Set type: genes read from a pathway figure of a published paper
Resource: https://pfocr.wikipathways.org/

Genes (13):
- APOB (apolipoprotein B)
- APOE (apolipoprotein E)
- ATIC (5-aminoimidazole-4-carboxamide ribonucleotide formyltransferase/IMP cyclohydrolase)
- CASP1 (caspase 1)
- MTTP (microsomal triglyceride transfer protein)
- NLRP3 (NLR family pyrin domain containing 3)
- PC (pyruvate carboxylase)
- PCX
- PEMT (phosphatidylethanolamine N-methyltransferase)
- PLIN2 (perilipin 2)
- SMS (spermine synthase)
- SMS-PS
- TG (thyroglobulin)

Study: PMC4867327
